Gene list: lytic vacuole
Species: Homo sapiens
Database: Harmonizome dataset GO Cellular Component Annotations 2025
Description: A vacuole that is maintained at an acidic pH and which contains degradative enzymes, including a wide variety of acid hydrolases. (Gene Ontology, GO_0000323)
Link: http://amigo.geneontology.org/amigo/term/GO:0000323
Set type: cellular component
Association: gene-cellular component associations from curated gene annotations
Measurement: association by literature curation

Genes (237):
VPS4A, DRAM2, RFFL, CST7, BBC3, ACP2, CD74, NPC2, EGFL7, PCSK9, CTSC, CLTC, CTSZ, VPS41, KCNE1, TRPM2, SPAM1, RAB12, LDLR, RPTOR, OCIAD2, STS, BCL10, TYR, CTSD,
TMEM59, CD34, SNCA, CXCR4, TMEM192, RAMP2, PLA2G15, ATP13A2, TIAL1, SYT12, MARCHF8, CHMP2B, GBA1, FUCA2, PIP4K2A, IFI30, SLC17A5, VMA21, IRGQ, SNX6, RRAGD, NAAA, VAMP4, LAMTOR5, KICS2,
TRPV3, SYT7, IDS, ADA, CTSK, RNF152, LAPTM4B, GLMP, ACD, GALC, ACE, HCK, FUCA1, C9orf72, RAB7A, RNF167, RRAGB, USP5, HPSE, PPT2, ARL8B, DRAM1, RNASET2, ABCA2, ARSK,
CHID1, ASAH1, BACE1, CTSL, MPO, MAN2B2, HPS4, VPS35, VPS33B, FYCO1, CLN5, CTSA, LAMTOR1, CTSW, AGA, SMPD1, NEU2, ATP6AP2, HEXA, VPS18, SNX1, CTSO, GFAP, AKR1B10, LRP2,
SFTPA2, NAPSA, GRIN2B, NEU3, MLC1, LGMN, TSC2, RRAGC, TPCN1, SNX14, APP, SIDT1, GRN, TPCN2, OCIAD1, HGS, CTSS, ABCA5, ZFYVE26, RRAGA, NAGLU, SIDT2, SNX2, MARCHF1, DTX3L,
PRSS16, RAB38, MAPKAP1, RAB9A, MARCHF3, PDE1C, VPS16, RAB14, CPQ, HEXB, ACP4, TLR9, RAMP3, RICTOR, MFSD12, AP3M1, SCGB1D1, MCOLN1, TMEM175, TINAG, ITM2C, CLN3, ANKRD44, RB1CC1, MYO5A,
UNC93B1, TMEM97, VPS33A, ARSA, PLAAT1, PCYOX1, MFHAS1, RAB9B, USP6, CTSF, STX7, WDR45B, SLC38A9, MTOR, DEPDC5, LAPTM5, AP5M1, MAN2B1, LAMP2, UVRAG, VPS13C, FLCN, VOPP1, CALCRL, TOM1L1,
TINAGL1, CTSG, USP4, KCNQ1, SFTPD, SLC2A13, CD1D, EPDR1, CLTA, HLA-DRA, SCARB1, KLHL22, PLEKHM1, CTSH, CTSB, TLR7, SORT1, HYAL2, ANKRD27, RAB27A, PPT1, ELAPOR1, RPS6KC1, VPS26A, HLA-DOB,
HYAL3, KCNE2, GGA3, SLC11A1, CTNS, SGSH, ABCB9, SLC11A2, VPS11, HPS1, RAB7B, SRC, NEU4, GLB1, NPC1, TMEM25, CD68, ARSG, EPG5, LAMP1, LAMTOR4, AP5S1, PLAAT3, GAA, PLEKHF1,
TMEM106B, UBE2Z, NAT8, LRRK2, CD164, CTSV, UNC13D, ADRB2, TMEM9, PRICKLE1, MFSD1, LARS1
